# meclizine

Organism: Homo sapiens
Source: DSigDB
Evidence: approved drug, ChEMBL activity

Targets (3):
- CYP1A2 (cytochrome P450 family 1 subfamily A member 2)
- CYP2C9 (cytochrome P450 family 2 subfamily C member 9)
- CYP2D6 (cytochrome P450 family 2 subfamily D member 6 (gene/pseudogene))
